# Astrocytes, Frontal cortex

Organism: Mus musculus
Source: singleCellBase
Tissue: Frontal cortex

Markers, PMID 31519873 (1):
- Gja1 (gap junction protein, alpha 1)

Markers, PMID 31606247 (1):
Aldoc

Papers: Cell type-specific transcriptional programs in Mouse prefrontal cortex during adolescence and addiction | Recapitulation and Reversal of Schizophrenia-Related Phenotypes in Setd1a-Deficient Mouse
